# USHBP1

Organism: Homo sapiens
Source: miEAA, miRTarBase mature

microRNAs (8):
- hsa-miR-1304-3p
- hsa-miR-4695-3p
- hsa-miR-4772-3p
- hsa-miR-6736-3p
- hsa-miR-6787-3p
- hsa-miR-6814-5p
- hsa-miR-6890-3p
- hsa-miR-7848-3p
